Organism: Homo sapiens
Source: Harmonizome dataset HMDB Metabolites of Enzymes
Set type: metabolite
Association: protein-metabolite associations by manual literature curation
Measurement: association by literature curation

Genes (34):
- APOA1 (apolipoprotein A1)
- APOA4 (apolipoprotein A4)
- APOA5 (apolipoprotein A5)
- APOB (apolipoprotein B)
- APOC3 (apolipoprotein C3)
- APOE (apolipoprotein E)
- CD36 (CD36 molecule (CD36 blood group))
- CEL (carboxyl ester lipase)
- CES1 (carboxylesterase 1)
- CETP (cholesteryl ester transfer protein)
- CPT1A (carnitine palmitoyltransferase 1A)
- CPT1B (carnitine palmitoyltransferase 1B)
- CPT2 (carnitine palmitoyltransferase 2)
- DGAT1 (diacylglycerol O-acyltransferase 1)
- DGAT2 (diacylglycerol O-acyltransferase 2)
- LIPA (lipase A, lysosomal acid type)
- LIPC (lipase C, hepatic type)
- LIPE (lipase E, hormone sensitive type)
- LIPF (lipase F, gastric type)
- LIPG (lipase G, endothelial type)
- LPL (lipoprotein lipase)
- MGLL (monoglyceride lipase)
- MOGAT1 (monoacylglycerol O-acyltransferase 1)
- MOGAT2 (monoacylglycerol O-acyltransferase 2)
- MOGAT3 (monoacylglycerol O-acyltransferase 3)
- MTTP (microsomal triglyceride transfer protein)
- P4HB (prolyl 4-hydroxylase subunit beta)
- PLB1 (phospholipase B1)
- PNLIP (pancreatic lipase)
- PNLIPRP1 (pancreatic lipase related protein 1)
- PNLIPRP2 (pancreatic lipase related protein 2 (gene/pseudogene))
- PNPLA3 (patatin like domain 3, 1-acylglycerol-3-phosphate O-acyltransferase)
- PNPLA4 (patatin like domain 4, phospholipase and triacylglycerol lipase)
- SLC27A1 (solute carrier family 27 member 1)

Set: TG(20:0/20:4(8Z,11Z,14Z,17Z)/24:1(15Z))
Link: http://www.hmdb.ca/metabolites/HMDB46137
